# Kahrizi syndrome

Organism: Homo sapiens
Source: Rat Genome Database disease ontology annotations
Evidence codes: EXP inferred from experiment; IAGP association of genotype and phenotype

A syndrome that is characterized by mental retardation, cataracts, coloboma, kyphosis, and coarse facial features and has material basis in mutation in the SRD5A3 gene.

Genes annotated directly (1):
- SRD5A3 (steroid 5 alpha-reductase 3): EXP from CTD; IAGP from ClinVar; IAGP from OMIM; 2 more

Identifier: DOID:0050807
Synonyms: intellectual disability-cataract-coloboma-kyphosis syndrome; intellectual disability, Kahrizi type; KHRZ; mental retardation, cataract, coloboma, and kyphosis, autosomal recessive
Parent terms: is a autosomal recessive disease; is a intellectual disability; is a coloboma; is a syndrome; is a kyphosis; is a cataract; is a Facies
